# lysosome to ER cholesterol transport

Organism: Bos taurus
Source: Gene Ontology annotations
Aspect: biological process
Evidence codes: IEA electronic annotation

The directed movement of cholesterol, cholest-5-en-3-beta-ol, or cholesterol-containing compounds, from the lysosome to the endoplasmic reticulum.

Genes annotated directly: involved in, IEA (4):
- RILP (Rab interacting lysosomal protein)
- OSBPL1A (oxysterol binding protein like 1A)
- NPC2 (NPC intracellular cholesterol transporter 2)
- NPC1 (NPC intracellular cholesterol transporter 1)

Identifier: GO:0090120
Synonyms: lysosome to endoplasmic reticulum cholesterol transport
Parent terms: is a lysosomal transport; is a vesicle-mediated transport; is a intracellular cholesterol transport
